Gene list: GOBP_REGULATION_OF_TRANSFERASE_ACTIVITY
Species: Homo sapiens
Database: MSigDB 2026.2.Hs, GO biological process
Description: regulation of transferase activity
Exact source: GO:0051338

Members (282):
MAD2L1, CDKN1A, TOM1L1, MTOR, DIRAS3, FLT3, TARBP2, MARCHF6-DT, DYNAP, TENM1, CDK5R1, CDK5RAP3, TRAF2, PRKAR2A, VPS25, DSTYK, RTRAF, HNRNPU, TSPYL2, CHRNA7, ABI1, SASH1, HPF1, RAP1A, PPM1E,
FGF1, TNFRSF1B, DBNDD2, GCKR, PRKAR2B, CEACAM1, STK38, S100A12, PRKN, CEP85, TRIB1, TPD52L1, CCNT2, PTPN1, CDKN2A, LDB1, CDK5R2, LYN, ITGB1BP1, SNX9, PUM3, MAPK8IP1, SNX6, BMI1, RB1,
SIRT1, RAP2C, EREG, SMG8, CCNG1, RIPK1, CASS4, RPS6KB1, SYAP1, TLR3, DSCC1, LTA, CRIPTO, AIDA, FIRRM, PDCD4, ECT2, APC, UVRAG, MRNIP, CDK12, UBE2S, LDB2, PTPRC, ZFYVE28,
CEP43, NPRL2, LTBR, RFC5, NPPA, ANP32A, TRAF4, ALS2, WNT5A, CARD10, LATS1, PIBF1, COPS8, MYCNOS, RFC2, DOK7, NEDD9, GPRC5A, CCNT1, ERBB2, CHTF18, BCCIP, TAF7, JTB, CAMKK2,
FGFR1, ERRFI1, TIGAR, TFAP4, ZGPAT, TAB2, ZNF622, MAD2L2, RGS14, FGF18, ZNF16, GTF2H1, SRCIN1, DNAJA1, TNFRSF1A, STOX1, AGT, NEK7, CDC6, RASSF2, CARD14, MAGEA2, PIK3CA, LAT, LILRA5,
FGF2, CDK5RAP1, PDCD10, ZFP91, PTK6, RIPK3, MAP2K1, NEK10, CORO1C, CCNE2, IGF1, ADCYAP1, CSF1R, GSK3B, PPP1R3F, BLM, MAP2K2, CDC14B, CCDC88A, FGR, CHMP6, EEF1A2, CIB1, RBL1, AKT1S1,
ADARB1, TLR6, MAGEC2, ZFP36, THY1, HMGA2, SFN, XRCC1, SET, IRGM, EIF4A2, TSG101, ANGPT1, MST1R, KIF14, ELANE, SESN2, RFC3, MIDN, MAP3K4, PKMYT1, HERC5, LCP2, CD300A, UBE2C,
PYCARD, PSMD10, DEFB114, STRADB, IP6K2, HIPK3, AGAP2, PRKAR1B, LMO4, RFC4, IRAK4, USP44, MAGEA2B, CCNY, RHOA, LTB, MST1, FBXO5, CDC25A, ARRDC4, DIPK2A, ETAA1, PAQR3, HGS, CDC37,
ABL1, PPIA, DUSP7, TAOK3, TRIB2, YWHAG, FLT1, TPX2, CDC20, CIMAP3, RPS2, GAS6, CALCA, MT3, UNC119, INCA1, IRAK2, JAK2, PIK3R5, ADCY8, SERTAD1, PABPN1, CHTF8, CDC25C, CDKN3,
SPINDOC, IRAK1, BANF1, MAP3K7, POLG2, SOCS5, PDGFRB, PIK3R6, MAP2K3, GSKIP, CDKN1B, DEPTOR, TMIGD1, CHP1, JMJD8, PKIA, PRKAR1A, NOLC1, PTPN22, PTPRJ, TNFSF15, MYD88, MMD, ADIPOQ, PILRB,
MMD2, DAPK1, SOCS4, EZH2, PRLR, ACP4, RAPGEF2, GADD45A, PIK3CG, FZR1, RAP2B, RASGRP1, PDGFB, NRG1, KSR1, STK11, RBL2, DDR2, TRIB3, STRADA, PTK2B, NHERF1, TNFRSF10B, CACUL1, EMP2,
CCNK, DTX3L, TNFRSF10A, ARRDC3, LEP, PRDX3, LATS2
